Transcription factor: CCAR2 (cell cycle and apoptosis regulator 2)
Species: Homo sapiens
Database: TFLink, small- and large-scale evidence

Targets (776):
PIKFYVE ZBTB41 DGKA RTEL1-TNFRSF6B KLHDC10 DPY19L4 TOX4 GPR162 LIN28B NKX3-2 BFAR ZER1 ARHGEF1 DNAJC2 COQ8B MAPK1IP1L LGI4 MRPL1 ABLIM1 MYCBP2 RPS12 SACK1D APBA3 BARHL1 ACP3
RAC1 TIMM29 STX6 PRPF18 TMEM101 SLC44A4 INTS12 LRP10 TTC5 RTKN EEF1AKMT4-ECE2 ARL14EP NUP43 SIRAL1 NECTIN2 GFI1B SUPT7L MAZ NFYB MPLKIP CCDC97 EML2 ZNF668 SAR1B EXOC2
HSPE1 DHX16 BDH1 SETDB1 C1RL ZNF572 PLS1 NR2F1 GEMIN6 PIGL SCFD1 LAS1L AK3 GREB1 TBC1D16 DPYSL3 GTPBP3 RAB14 MDP1 DDIT4 MAGI2 TMEM79 WDR11 PARN UBOX5
TAF11 PHIP NFAT5 BCS1L KDM3B DTWD1 CNTN2 SP140L SLC39A13 RPL31 PHB1 ACAP1 DPH6 KIF3B TRIM35 WDR24 MTOR TCHP RCC1 RHOBTB3 RTEL1 NFKB1 SF3A3 DRAP1 COPS9
IGLV6-57 TMEM222 STX18 ABCC11 STK17A TMEM192 CAPS2 SLC39A3 USP15 MCEE PYM1 ZSCAN31 HSPD1 SNRNP27 STAT6 SRXN1 VARS2 MGST2 SVIL PCBP2 DCP1A ASF1A KDM5C UBE2F KLHDC9
HAAO CBFA2T2 TLCD1 R3HDM2 TIMM17A SSBP1 MBD6 MAN2C1 MVP REXO4 LPCAT3 ANO8 PIF1 EIF4EBP3 TBPL1 KLF6 SLC44A1 TFPT UBFD1 FLT3LG CFLAR NUF2 MRPS31 ZNF770 ANKAR
IGF2BP3 UROD MRPS18C ADAT2 PSMF1 DSTYK NDUFC2-KCTD14 NLRX1 MKRN3 RIN1 RBM45 ZNF142 IL1R1 PIH1D2 CHRNA2 IFT38 CNEP1R1 ZBTB5 PKM CCDC69 LSAMP SEPTIN8 HELQ RPL27 PEX3
DDX47 ACBD4 FAM228B NME2 MAF CASZ1 DISC1 SLC24A1 ATF6 SMG7 AMBRA1 PPP4R3B NR1H2 USP3 RINT1 HPX CCNI YIPF2 TDRD7 RRP15 TBC1D19 DRC12 ZNF398 HM13 CHD4
MICB TRIB1 DUS1L SLC4A1AP CUEDC2 PPP6R3 STRN3 DMAP1 IFITM3 TSHZ1 INO80C KMT2A SEC22B RAVER1 MIA2 ALG10 AQR TDRD3 MOB4 RAPGEF3 PEG3 MTIF2 COL18A1 SMAD5 HERC3
EIF2S3 CGGBP1 VIL1 PKN2 NDUFB7 YARS1 NSFL1C ZNF581 VILL MRPS22 FAM227B HEXIM1 FLOT1 EVL PRRG2 SLX9 EPDR1 ELAPOR1 RAF1 OCRL PPP6R1 MARCHF2 SNRPE BRWD3 TJP3
DPP9 FAXDC2 CCDC174 PAXBP1 ANKRD11 IL18R1 HIBCH EEF1AKMT4 TMEM242 NXN NKAPD1 NME1 PHF21A DCAF11 SPAG1 ATP6V1E1 ERI1 SERPINA10 DEF8 PFDN4 FRA10AC1 RBBP5 NSA2 BPHL CCAR2
ZBTB45 DDX18 NDUFS4 PAFAH2 CNBD2 RAPGEFL1 RPS7 PSMD3 CDC27 INTS10 TRIP12 BMS1 ZIM2 ADCY10 NOSIP NELFCD ANGEL1 POFUT3 PDGFRB NPLOC4 PEX14 SNRPB2 TRIB3 TMEM230 TRAPPC9
FKBP10 PSMG4 MAP4K4 BAZ2A GTF3C3 KHNYN ADAMTS3 EPS15 PTEN SNX12 GTF2H4 EIF4E2 VIRMA SLC45A4 ALG3 ANKRD50 DNAAF10 WSB2 CSNK1D DDIT3 CXXC4 CCN2 NSG2 ACER3 POLDIP3
VPS51 CCDC7 RRN3 PAPLN GBA1 SMIM30 HSPE1-MOB4 TFE3 CBLN3 TEFM BBS1 EIF3G AGK ZNF350 EIF2B3 CDH24 DCTN2 WDR70 KDSR H2AC25 SOS1 ARK2N DLL3 FKBP5 BLOC1S5
ZBTB35 ANKRD40 RBM17 FBLL1 FAH TSC1 SPTSSA TOP3B CDK5RAP1 S100A2 EIF2B5 POR ANGPTL1 HROB ZNF219 TRPC4AP C18orf21 SF3B6 ATP2B4 MRPL44 RAB2B NSL1 VPS25 PNO1 BRPF1
PRSS27 C3orf38 B4GALNT3 FOXN2 MRPL45 TRAM1 PSMC2 EGLN3 SLC33A1 POU2AF1 ZBTB40 PRMT1 PRKCE BNIP1 RPL29 IFT56 SEPTIN1 ZSCAN12 KDM1A FOXJ3 INO80B-WBP1 HNRNPA1 SPAG8 RREB1 ECE2
PARK7 PHF14 SERPINE1 CDC7 CCDC88A MYADM NBAS PSCA KRT20 EARS2 EPHA2 RACK1 KDM3A NR6A1 H4C1 INTS14 ARMCX5 ALAD SNRPD3 ZNF48 NFKBIL1 PAM16 TM9SF4 INTS1 EIF2D
SLC35B1 PTPA S100PBP GLYCTK FBXO36 HYAL4 ZNF646 UBB PNN ADAP2 SYT7 PCDHB2 ABCA4 PKIG PRPF31 PTK2B BMF STAT1 KLHL20 SLC27A5 ARFGEF1 ZNF425 DHFR2 DDX55 P3H4
UQCC1 CWF19L1 RBL1 DEK ZNF76 WDR59 COASY BANF1 PHLDB1 CCR1 IDH1 TUBB2B DYNLL2 TSPAN10 ADPRHL1 EMC4 STMN3 HUS1 NDUFAF1 PEBP1 HDAC8 TIGD1 AAR2 COPS2 AZGP1
PSME2 DNAJC11 ACY3 SCAND1 NUP54 WEE1 RANBP1 WDR74 FASTKD5 TSPOAP1 ALG10B GALK2 TMA16 COMT UIMC1 MRPL40 COIL ID2 MAP3K8 COQ3 FEZF1 ZBTB11 SH3GL1 NANOS3 NUMBL
EDC4 KIFC3 CLPX SETD1A U2SURP DYNC1I2 CYP4F11 XPNPEP1 ADNP GMFB RPS15A STOML2 RPS3A TMEM272 NDUFC2 RPS8 COX7A2 YME1L1 NR1H3 DDC SYBU TUT1 ZNF580 NFE2L2 BRWD1
PJA2 SRSF7 C17orf100 NMNAT1 CREB3L3 MRPL54 NCBP3 NEDD4 CASP8 FBXW8 PPA2 GAMT TOB2 GAL3ST1 SCAP AQP7 SMG5 FXN JRK STAT3 BCL2L2 RBSN KCNK7 PUS10 LONP2
ATP6V1G2 COPS7B EIF1AD DDX1 SPHK1 POLA1 C11orf71 DCPH1 KBTBD4 RRAS NUP107 TM4SF1 DHTKD1 MRPL58 FRYL METTL9 RPUSD4 ODAD1 FMC1 KNL1 GSPT1 MASTL DENND2B ACTR3 NOXO1
MFNG ATP5MC3 SEC13 GUCD1 PPIH SNX1 BPNT1 DNPEP RPL6 MRPS14 SAV1 TOR1AIP1 TMT1B CCNC APOA1 TNFSF14 UBXN6 HAPSTR1 LRRC27 TMEM41A DSN1 ALDH3A2 CSTPP1 SYMPK EFCAB7
RPL37 PCBP4 NOL11 DHRS13 SLC14A2 RARS1 RMND1 NDUFS3 ACIN1 GLI1 IMPA1 INTS5 SRFBP1 RBM28 ECT2 MRPS33 MTF2 PCLAF FBXO33 PARP16 USP30 BTBD3 R3HCC1 GSTCD USPL1
SRI TAFA2 GPR35 BTBD16 SETD5 AP1G1 GPN3 PPP1R3E LZIC ITM2B PDCL3 DNAJB13 ARID1A TRIP4 INO80B RGS5 TGFB1 BSCL2 XTBD1 POLR3E SEC23A KRABD3 RPL38 SPAST PHF19
COMMD1 C17orf75 SMARCD2 NOP16 CDAN1 RPS17 IPO4 LRRC1 CXCL17 CNTNAP2 FBXL18 SP110 OPTN PYURF ITGB3BP IKZF4 EXOC3L4 PPP1R12C TMEM91 PPP1R10 PRCC CCDC159 FCGRT CCDC194 SMARCD1
VEGFA METTL15 SACM1L MNAT1 RHOC PPFIBP2 HPCAL1 GNAL NOL12 DHPS BLOC1S5-TXNDC5 RNF31 TACO1 GSDMD LRRC59 P2RX6 ACP2 TARS2 EXOSC3 AP3S2 MRPL16 PLEKHA8 USE1 CDIPT ITGA5
TPRKB TPM4 NDUFB3 ALDH1L1 WDR31 ATP6V1G2-DDX39B SPRY2 EAF1 SUGCT HEXIM2 PRKCZ RAD54L C11orf68 GFER MPND UBE2F-SCLY TUBGCP3 COMMD2 VPS13C EIF3F DRC2 AHI1 KRR1 HERC1 CFAP276
WDR43 TRMT2A DPP8 ZNF417 VTA1 ABCF1 HIRA TVP23B PLEKHM3 ATG16L1 CUL2 E2F6 METTL6 PDE6D KLHL22 ART4 PTPN14 APOB MDC1 RBM39 KPNB1 CPAMD8 GFM2 SPOCD1 SECISBP2L
AARS2 TBL1X BCAN SUOX HYCC2 TMEM150B TATDN3 KANSL3 TAB1 ZNF461 ERFL FHL3 DCUN1D4 MCOLN1 ABHD12 FRG1 MPHOSPH10 MBTPS2 KMT2C TJP1 TAF1C CENPU C1D KCTD18 COX16
SLC13A5
